# Amlodipine

Organism: Homo sapiens
Source: Harmonizome dataset DrugBank Drug Targets
Set type: drug
Association: protein-drug associations by manual literature curation
Measurement: association by literature curation

A fully substituted dialkyl 1,4-dihydropyridine-3,5-dicarboxylate derivative, which is used for the treatment of hypertension, chronic stable angina and confirmed or suspected vasospastic angina. (Chemical Entities of Biological Interest Ontology, CHEBI_2668)

Genes (21):
- CACNA1C (calcium voltage-gated channel subunit alpha1 C)
- CACNA2D3 (calcium voltage-gated channel auxiliary subunit alpha2delta 3)
- CYP1A1 (cytochrome P450 family 1 subfamily A member 1)
- CACNB1 (calcium voltage-gated channel auxiliary subunit beta 1)
- CACNA1B (calcium voltage-gated channel subunit alpha1 B)
- ABCB1 (ATP binding cassette subfamily B member 1)
- CYP2C9 (cytochrome P450 family 2 subfamily C member 9)
- CACNA1D (calcium voltage-gated channel subunit alpha1 D)
- CYP2C8 (cytochrome P450 family 2 subfamily C member 8)
- SMPD1 (sphingomyelin phosphodiesterase 1)
- CACNB2 (calcium voltage-gated channel auxiliary subunit beta 2)
- CYP3A7 (cytochrome P450 family 3 subfamily A member 7)
- CYP2A6 (cytochrome P450 family 2 subfamily A member 6)
- CYP2D6 (cytochrome P450 family 2 subfamily D member 6 (gene/pseudogene))
- CYP3A5 (cytochrome P450 family 3 subfamily A member 5)
- CYP1A2 (cytochrome P450 family 1 subfamily A member 2)
- CA1 (carbonic anhydrase 1)
- CYP2B6 (cytochrome P450 family 2 subfamily B member 6)
- CACNA2D1 (calcium voltage-gated channel auxiliary subunit alpha2delta 1)
- CYP3A4 (cytochrome P450 family 3 subfamily A member 4)
- CACNA1S (calcium voltage-gated channel subunit alpha1 S)

Link: http://www.drugbank.ca/drugs/DB00381
